positive regulation of transcription initiation from RNA polymerase II promoter (GO:0060261)
Saccharomyces cerevisiae, YeastEnrichr library GO Biological Process 2018

Set type: genes annotated to a Gene Ontology biological process

Genes (15):
- DCP2 (decapping enzyme complex catalytic subunit)
- DST1 (transcription elongation factor DST1)
- ESS1 (peptidylprolyl isomerase ESS1)
- GCN4 (amino acid starvation-responsive transcription factor GCN4)
- POB3 (FACT complex subunit POB3)
- RPT1 (proteasome regulatory particle base subunit RPT1)
- RPT2 (proteasome regulatory particle base subunit RPT2)
- RPT3 (proteasome regulatory particle base subunit RPT3)
- RPT4 (proteasome regulatory particle base subunit RPT4)
- RPT5 (proteasome regulatory particle base subunit RPT5)
- RPT6 (proteasome regulatory particle base subunit RPT6)
- SGF73 (deubiquitination module subunit SGF73)
- SPT16 (chromatin-remodeling protein SPT16)
- SUB1 (chromatin-binding transcription coactivator SUB1)
- XRN1 (chromatin-binding exonuclease XRN1)
